Phenotype: anencephaly
Species: Mus musculus
Database: Mouse Genome Informatics, Mammalian Phenotype annotations of single-gene genotypes
Description: anomaly that occurs when the anterior neuropore of the neural tube fails to close, resulting in the congenital partial or complete absence of the cranial vault accompanied by absence of overlying tissues, including the brain and cerebral hemispheres, skull and scalp; in affected organisms, the forebrain remains in contact with the amniotic fluid and subsequently degenerates, including the cerebrum (areas responsible for cognition); any remaining brain tissue, such as the brain stem, is often exposed
Identifier: MP:0001890
Synonyms: anencephalia
Parent terms: is a abnormal nervous system development
Child terms with annotated genes: meroanencephaly (2)

Genes whose perturbation gives this phenotype (24):
- Card10 (caspase recruitment domain family, member 10): Card10<tm1Xlin>/Card10<tm1Xlin> PMID:17438001
- crn (cranioschisis): crn/crn
- Dlx5 (distal-less homeobox 5): Dlx5/Dlx6<tm1Levi>/Dlx5/Dlx6<tm1Levi> PMID:12434331
- Dlx6 (distal-less homeobox 6): Dlx5/Dlx6<tm1Levi>/Dlx5/Dlx6<tm1Levi> PMID:12434331
- Efna5 (ephrin A5): Efna5<tm1Ddmo>/Efna5<tm1Ddmo> PMID:11089974
- Epha7 (Eph receptor A7): Epha7<tm1Jf>/Epha7<tm1Jf> PMID:11089974
- Foxh1 (forkhead box H1): Foxh1<b2b2662Clo>/Foxh1<b2b2662Clo>
- Gcn1 (GCN1 activator of EIF2AK4): Gcn1<em2Itohk>/Gcn1<em2Itohk> PMID:32324833
- Gem184: Gem184/Gem184
- Grhl3 (grainyhead like transcription factor 3): Grhl3<ct>/Grhl3<ct>
- Hes1 (hes family bHLH transcription factor 1): Hes1<tm1Fgu>/Hes1<tm1Fgu> PMID:8543157
- Inpp5e (inositol polyphosphate-5-phosphatase E): Inpp5e<tm1.2Ssch>/Inpp5e<tm1.2Ssch> PMID:19668215
- Lmo4 (LIM domain only 4): Lmo4<tm1Thr>/Lmo4<tm2Thr> PMID:14966285
- Luzp1 (leucine zipper protein 1): Luzp1<tm1Acch>/Luzp1<tm1Acch> PMID:18801334
- Ndst1 (N-deacetylase/N-sulfotransferase (heparan glucosaminyl) 1): Ndst1<b2b2230Clo>/Ndst1<b2b2230Clo>
- Otx2 (orthodenticle homeobox 2): Otx2<tm1Sia>/Otx2<tm4Sia> PMID:11820816; Otx2<tm2Asim>/Otx2<tm2Asim> PMID:11532921
- Rapgef2 (Rap guanine nucleotide exchange factor (GEF) 2): Rapgef2<tm1.1Tkat>/Rapgef2<tm1.1Tkat> PMID:17826737
- Rpl38 (ribosomal protein L38): Rpl38<Ts>/Rpl38<+> PMID:465735
- Tet1 (tet methylcytosine dioxygenase 1): Tet1<tuft>/Tet1<tuft> PMID:26989192
- Tfap2a (transcription factor AP-2, alpha): Tfap2a<tm1Will>/Tfap2a<tm1Will> PMID:8622766
- Tiam1 (T cell lymphoma invasion and metastasis 1): Tiam1<Gt(CSJ260)Byg>/Tiam1<Gt(CSJ260)Byg> PMID:22661025
- Trappc10 (trafficking protein particle complex 10): Trappc10<b2b2416Clo>/Trappc10<b2b2416Clo>
- Zic2 (zinc finger protein of the cerebellum 2): Zic2<tm1Jaru>/Zic2<tm1Jaru> PMID:10677508
- Zic3 (zinc finger protein of the cerebellum 3): Zic3<tm1Bca>/Zic3<tm1Bca> PMID:11959836; Zic3<tm1Bca>/Y PMID:11959836; Zic3<tm1Bca>/Zic3<+> PMID:11959836

Further genes annotated to more specific terms (2):
Alx1 Frem2
